# positive regulation of extracellular matrix constituent secretion

Organism: Bos taurus
Source: Gene Ontology annotations
Aspect: biological process
Evidence codes: IBA biological aspect of ancestor; ISS sequence or structural similarity

Any process that increases the rate, frequency, or extent of the controlled release of molecules that form the extracellular matrix, including carbohydrates and glycoproteins by a cell or a group of cells.

Genes annotated directly (1):
- IER3IP1 (immediate early response 3 interacting protein 1): involved in, ISS; IBA

Identifier: GO:0003331
Parent terms: is a regulation of extracellular matrix constituent secretion; is a positive regulation of extracellular matrix organization; is a positive regulation of secretion by cell
Regulates: positively regulates extracellular matrix constituent secretion
